# RORC (RAR related orphan receptor C)

Organism: Homo sapiens
Source: ChEA3 tissue library, liver
Content: genes co-expressed with the factor in samples of this tissue

Co-expressed genes (300):
SLC6A1, UPB1, FMO3, MTARC2, PROC, ACOX2, PIPOX, CYP27A1, HAO1, BDH1, KLKB1, FTCD, BHMT2, ALDH5A1, HMGCS2, TKFC, KLC4, OGDHL, HAAO, DPYS, SARDH, SEC14L2, GLYCTK, ADHFE1, SERPINC1,
SLC27A5, MAT1A, DHTKD1, DMGDH, ALDOB, DHRS1, GRHPR, ADH1C, GCKR, KNG1, ITIH1, ABCG8, SERPIND1, ALDH2, CYP4A11, ABCG5, SLC47A1, CYP4F3, CYP4F2, AGXT, TTC38, PAH, F12, ADH6, ACBD4,
SLC22A7, CES3, EPHX2, HJV, LDHD, TCEA3, BPHL, AZGP1P1, SERPINA4, PCK2, ACSM2B, GBP7, SLC6A12, PON1, IVD, TMPRSS6, SIRT5, MTARC1, TTC31, ECHDC2, ADH1A, CHAD, KHK, NDRG2, MOGAT2,
FMO4, SORD, CMBL, F7, NIT1, PALM3, CAT, CYP4F12, UROC1, DAO, HAO2, GPD1, XDH, EHHADH, IYD, GLYAT, HSD17B6, OAF, CDO1, F11, FETUB, SLC25A13, PBLD, AMT, SERPINA6,
DBH, ABCC6, CLDN14, CYP4V2, SLC28A1, ACSM2A, ALDH7A1, HSD17B13, GCGR, CDH23, FXYD1, MTSS1, ALAD, CYP2D6, PGLYRP2, GYS2, PFKFB1, CYP4A22, ZNF385B, ACAD10, F13B, CYP2A6, MMUT, FOLH1, CRY2,
FAHD2A, ALDH1L1, NR1I2, HPN, HOGA1, MAOB, IL6R, ALDH8A1, AFM, GLYATL1, PDK2, AZGP1, PHYH, GBA3, RGN, GATM, C3P1, SLC22A1, ADH1B, HGFAC, FAM149A, ABHD14B, HAGH, TRPV1, TMEM220,
C8B, BHMT, SLC10A1, TMT1A, PKLR, ORMDL3, TFR2, CFHR1, AQP9, HSD11B1, NR1H3, CYP2C9, SLC25A42, BAAT, PECR, OXER1, CYP2J2, MASP1, GOLGA6A, HMGCL, GHR, SLC2A2, SUOX, PRODH2, EXOC3L4,
A1BG, FMO5, LRRC3, F2, ACADL, ARID3C, IL27, PER3, CGNL1, ALDH9A1, OTC, LPAL2, SERPINA11, RDH16, ENTPD5, NUGGC, SLC25A10, PNPO, SLC16A2, USH2A, FH, PGM1, ADAMTS13, AKR1D1, GLS2,
LCAT, C2, ACSM5, RP5-966M1.6, CLYBL, SLC22A25, LIMS2, SLC38A4, GJB1, ALDH1B1, SFXN2, ALB, SPRYD4, CBS, PLIN5, PEX19, FAAH, SHMT1, RBP5, SLC6A13, CTSF, MPND, N4BP2L1, HNMT, EPHX1,
IL11RA, SCP2, HRG, AKR1C6P, C1R, ACOT12, RAPGEF4, CDHR5, ADH4, PNPLA7, MYCL, C8A, GALT, GC, NADK2, TIPE1, GCDH, TAPT1, HAPLN4, C1S, HOMER2, ACBD5, MTHFD1, SLC30A10, SS18L1,
TMEM198B, PTMS, CBX7, GPLD1, RAPH1, COQ8A, PEX11A, AADAC, ACADS, KMO, CSAD, AGMO, SLCO2B1, TMCO6, GRB14, SRD5A1, GOT2, XYLB, FOLH1B, HCN3, CRYL1, PARP3, DCAF11, ABCA8, GGCX,
NECAB2, SLC25A18, PHAF1, SFXN5, USP30, TUBE1, PAN2, ARSD, AIG1, RP11-568K15.1, HADH, SDC2, ASGR1, AADAT, AR, ACOX1, SLC25A27, SORBS2, ABAT, NAGS, GRAMD1C, SEPSECS, RP4-608O15.3, CYP2C8, GNMT
